# PC(20:0/22:2(13Z,16Z))

Organism: Homo sapiens
Source: Harmonizome dataset HMDB Metabolites of Enzymes
Set type: metabolite
Association: protein-metabolite associations by manual literature curation
Measurement: association by literature curation

Genes (77):
- PLA2G1B (phospholipase A2 group IB)
- PLA2G4C (phospholipase A2 group IVC)
- PLD1 (phospholipase D1)
- ATP8B3 (ATPase phospholipid transporting 8B3)
- PLA2G2A (phospholipase A2 group IIA)
- PLD6 (phospholipase D family member 6)
- PLA2G4D (phospholipase A2 group IVD)
- ATP11A (ATPase phospholipid transporting 11A)
- ATP8B4 (ATPase phospholipid transporting 8B4 (putative))
- PLA2G2F (phospholipase A2 group IIF)
- SCGB1A1 (secretoglobin family 1A member 1)
- PCYT1B (phosphate cytidylyltransferase 1B, choline)
- PITPNA (phosphatidylinositol transfer protein alpha)
- PLA2G4B (phospholipase A2 group IVB)
- SGMS2 (sphingomyelin synthase 2)
- PLA2G3 (phospholipase A2 group III)
- PITPNB (phosphatidylinositol transfer protein beta)
- ATP10A (ATPase phospholipid transporting 10A (putative))
- BDH1 (3-hydroxybutyrate dehydrogenase 1)
- LYPLA2 (lysophospholipase 2)
- PLA2G2E (phospholipase A2 group IIE)
- PLSCR5 (phospholipid scramblase family member 5)
- LRAT (lecithin retinol acyltransferase)
- PEBP1 (phosphatidylethanolamine binding protein 1)
- CLC (Charcot-Leyden crystal galectin)
- PCTP (phosphatidylcholine transfer protein)
- ATP11C (ATPase phospholipid transporting 11C (ATP11C blood group))
- PLSCR2 (phospholipid scramblase 2)
- LPCAT3 (lysophosphatidylcholine acyltransferase 3)
- ATP8B1 (ATPase phospholipid transporting 8B1)
- PLB1 (phospholipase B1)
- ARFGAP1 (ARF GTPase activating protein 1)
- ATP8A1 (ATPase phospholipid transporting 8A1)
- ABCB4 (ATP binding cassette subfamily B member 4)
- PTDSS1 (phosphatidylserine synthase 1)
- LPCAT1 (lysophosphatidylcholine acyltransferase 1)
- PLA2G10 (phospholipase A2 group X)
- PNPLA6 (patatin like domain 6, lysophospholipase)
- PLA2G6 (phospholipase A2 group VI)
- PLA2G15 (phospholipase A2 group XV)
- ATP8B2 (ATPase phospholipid transporting 8B2)
- PLSCR3 (phospholipid scramblase 3)
- APOA5 (apolipoprotein A5)
- PLA2G12B (phospholipase A2 group XIIB)
- PEMT (phosphatidylethanolamine N-methyltransferase)
- PLD4 (phospholipase D family member 4)
- CHKA (choline kinase alpha)
- PITPNM2 (phosphatidylinositol transfer protein membrane associated 2)
- PLA2G5 (phospholipase A2 group V)
- ATP8A2 (ATPase phospholipid transporting 8A2)
- ATP10D (ATPase phospholipid transporting 10D (putative))
- PEBP4 (phosphatidylethanolamine binding protein 4)
- PLSCR1 (phospholipid scramblase 1)
- PLD2 (phospholipase D2)
- CHPT1 (choline phosphotransferase 1)
- ATP9A (ATPase phospholipid transporting 9A)
- PLSCR4 (phospholipid scramblase 4)
- PLA2G4A (phospholipase A2 group IVA)
- LYPLA1 (lysophospholipase 1)
- PLA2G2C (phospholipase A2 group IIC)
- LCAT (lecithin-cholesterol acyltransferase)
- PITPNM3 (PITPNM family member 3)
- MOGAT2 (monoacylglycerol O-acyltransferase 2)
- ATP10B (ATPase phospholipid transporting 10B (putative))
- PLA2G4E (phospholipase A2 group IVE)
- SGMS1 (sphingomyelin synthase 1)
- ATP11B (ATPase phospholipid transporting 11B (putative))
- PCYT1A (phosphate cytidylyltransferase 1A, choline)
- PLA2G2D (phospholipase A2 group IID)
- PLTP (phospholipid transfer protein)
- PITPNM1 (phosphatidylinositol transfer protein membrane associated 1)
- PLD3 (phospholipase D family member 3)
- PLA2G12A (phospholipase A2 group XIIA)
- PLCD3 (phospholipase C delta 3)
- CEPT1 (choline/ethanolamine phosphotransferase 1)
- LPCAT2 (lysophosphatidylcholine acyltransferase 2)
- PLA2G4F (phospholipase A2 group IVF)

Link: http://www.hmdb.ca/metabolites/HMDB08284
